GO term: inositol trisphosphate metabolic process
Species: Macaca mulatta
Database: Gene Ontology annotations
Description: The chemical reactions and pathways involving myo-inositol phosphate, 1,2,3,4,5,6-cyclohexanehexol, with three phosphate groups attached.
Identifier: GO:0032957
Synonyms: inositol trisphosphate metabolism; IP3 metabolic process; IP3 metabolism
Parent terms: is a inositol phosphate metabolic process
Aspect: biological process
Evidence codes: IEA electronic annotation

Genes annotated directly (3):
- ITPKB (inositol-trisphosphate 3-kinase B): involved in, IEA
- IPMK (inositol polyphosphate multikinase): involved in, IEA
- ITPK1 (inositol-tetrakisphosphate 1-kinase): involved in, IEA
